Organism: Rattus norvegicus
Source: miRDB v6.0
Method: targets predicted by MirTarget, scored from 50 to 100; a score above 80 is most likely real

Predicted targets, score 80 to 90 (35):
- Cdh8 (cadherin 8)
- Cdk2ap1 (cyclin-dependent kinase 2 associated protein 1)
- Chst10 (carbohydrate sulfotransferase 10)
- Cpap (centrosome assembly and centriole elongation protein)
- Cyp2b12 (cytochrome P450, family 2, subfamily b, polypeptide 12)
- Cyp2c24 (cytochrome P450, family 2, subfamily c, polypeptide 24)
- Dcaf10 (DDB1 and CUL4 associated factor 10)
- Dnaaf6 (dynein axonemal assembly factor 6)
- Esrrg (estrogen-related receptor gamma)
- Gabpa (GA binding protein transcription factor subunit alpha)
- Hpse (heparanase)
- Ifit2 (interferon-induced protein with tetratricopeptide repeats 2)
- Mapk6 (mitogen-activated protein kinase 6)
- Mdh1 (malate dehydrogenase 1)
- Morf4l2 (mortality factor 4 like 2)
- Natd1 (N-acetyltransferase domain containing 1)
- Nexmif (neurite extension and migration factor)
- Osbp (oxysterol binding protein)
- Paip2 (poly(A) binding protein interacting protein 2)
- Phtf2 (putative homeodomain transcription factor 2)
- Polr3f (RNA polymerase III subunit F)
- Pomc (proopiomelanocortin)
- Rb1cc1 (RB1-inducible coiled-coil 1)
- Rcbtb1 (RCC1 and BTB domain containing protein 1)
- Rpl28 (ribosomal protein L28)
- Sbds (Sbds, ribosome maturation factor)
- Sfrp4 (secreted frizzled-related protein 4)
- Trak2 (trafficking kinesin protein 2)
- Trmt10c (tRNA methyltransferase 10C, mitochondrial RNase P subunit)
- Vps37a (VPS37A subunit of ESCRT-I)
- Vxn (vexin)
- Zdhhc21 (zDHHC palmitoyltransferase 21)
- Zfp385b (zinc finger protein 385B)
- Zfp438 (zinc finger protein 438)
- Zfp592 (zinc finger protein 592)

Predicted targets, score 90 to 100 (9):
Gins3, Metap2, Plcxd3, Ppa1, Spats2l, Stim2, Ttpa, Wdr41, Zeb1

microRNA: rno-miR-3573-3p
